Organism: Homo sapiens
Source: Enrichr library BioPlex 2017
Set type: proteins that physically interact with the named protein or belong to its complex
Resource: http://bioplex.hms.harvard.edu/

Genes (23):
SMARCC2, ARID2, SMARCE1, BCL7A, BICRA, DPF2, SMARCC1, PHF10, ARID1B, SMARCB1, DPF1, ARID1A, SMARCA2, BRD9, ACTL6B, SMARCA4, BCL7C, SMARCD2, SMARCD1, ACTL6A, DPF3, SMARCD3, BCL7B

Gene set: SS18
